Transcription factor: SAMD1 (sterile alpha motif domain containing 1)
Species: Homo sapiens
Database: TransmiR v3, ChIP-seq

Level 1: binding at a predicted promoter (1):
hsa-mir-4485
